Organism: Homo sapiens
Source: Harmonizome dataset GWASdb SNP-Phenotype Associations
Set type: phenotype
Association: gene-phenotype associations by manual GWAS curation
Measurement: genetic association by data aggregation from genome-wide association and other genetic association studies

Genes (38):
- SCN10A (sodium voltage-gated channel alpha subunit 10)
- SCN5A (sodium voltage-gated channel alpha subunit 5)
- ZNF618 (zinc finger protein 618)
- TGFBR2 (transforming growth factor beta receptor 2)
- FLVCR1 (FLVCR choline and heme transporter 1)
- VPS37A (VPS37A subunit of ESCRT-I)
- PREX1 (phosphatidylinositol-3,4,5-trisphosphate dependent Rac exchange factor 1)
- GPC6 (glypican 6)
- CNTN4 (contactin 4)
- MEF2C (myocyte enhancer factor 2C)
- CNTNAP5 (contactin associated protein family member 5)
- TNR (tenascin R)
- SLC9A9 (solute carrier family 9 member A9)
- GPATCH2L (G-patch domain containing 2 like)
- COL8A1 (collagen type VIII alpha 1 chain)
- TLE1 (TLE family member 1, transcriptional corepressor)
- SYNE1 (spectrin repeat containing nuclear envelope protein 1)
- DPP10 (dipeptidyl peptidase like 10)
- C8orf34 (chromosome 8 open reading frame 34)
- EXOC4 (exocyst complex component 4)
- FAM120A2P (family with sequence similarity 120A2, pseudogene)
- HAPLN1 (hyaluronan and proteoglycan link protein 1)
- CTDSPL (CTD small phosphatase like)
- SAMD12 (sterile alpha motif domain containing 12)
- THSD4 (thrombospondin type 1 domain containing 4)
- MAGI1 (membrane associated guanylate kinase, WW and PDZ domain containing 1)
- USO1 (USO1 vesicle transport factor)
- MAP7 (microtubule associated protein 7)
- MAPRE2 (microtubule associated protein RP/EB family member 2)
- DNAH6 (dynein axonemal heavy chain 6)
- KLF12 (KLF transcription factor 12)
- LRIG1 (leucine rich repeats and immunoglobulin like domains 1)
- CCDC141 (coiled-coil domain containing 141)
- NKAIN2 (sodium/potassium transporting ATPase interacting 2)
- THEMIS (thymocyte selection associated)
- ADH6 (alcohol dehydrogenase 6 (class V))
- HMCN1 (hemicentin 1)
- FADS1 (fatty acid desaturase 1)

Gene list: time of death
The age group when the cessation of life happens. (Human Phenotype Ontology, HP_0011420)
Link: http://jjwanglab.org/gwasdb/gwasdb2/gwasdb2/go_trait/HP:0011420
